Organism: Homo sapiens
Source: Harmonizome dataset PFOCR Pathway Figure Associations 2024
Set type: pathway
Association: protein-pathway associations extracted from figures in published literature
Measurement: association by literature curation

Genes (12):
TF, SOCS2, ELF5, CEND1, CTNNB1, TGFB1, SOCS1, ERBB4, PGR, WNT4, EIF5, IGF2

Gene list: PMC1557712__F2
Molecular control of alveolar morphogenesis (Pathway Figure Optical Character Recognition, )
Study: PMC1557712
Link: https://pfocr.wikipathways.org/figures/PMC1557712__F2.html
